Organism: Caenorhabditis elegans
Source: WormEnrichr library GO Biological Process AutoRIF Predicted zscore
Set type: genes predicted for the term from their co-expression with genes already linked to it

Genes (200):
miz-1, M03C11.1, unc-103, bug-1, Y39G10AR.11, tbc-8, lrch-1, nrx-1, exc-7, cdh-1, F33G12.6, dgk-1, apa-2, F28E10.1, frm-8, T28D6.5, F10E7.9, ubc-17, C29H12.6, cfi-1, hif-1, unc-9, frm-3, unc-10, rimb-1,
gpcp-1, lin-14, atgp-1, nep-11, egl-2, camt-1, W03G11.4, wdfy-3, acy-1, ckr-2, mig-39, glb-25, rbf-1, unc-36, gpb-1, sul-2, nep-21, kvs-3, tax-6, unc-1, zfh-2, pitp-1, cha-1, arcp-1, unc-33,
gid-2, gogo-1, plx-2, R04E5.8, max-1, unc-7, unc-70, che-3, ldb-1, slo-1, ctbp-1, zfp-1, hda-4, spc-1, daf-3, T28D6.4, Y73F8A.5, magi-1, unc-44, Y64G10A.7, W05H12.1, C03H5.6, F28C1.3, DH11.5, abts-3,
ptp-1, gar-2, dyn-1, tom-1, cdka-1, fmil-1, M02E1.1, dgk-3, rhgf-1, unc-14, gbb-1, sad-1, F26F12.3, lgc-39, K09F5.6, jnk-1, ddr-2, clip-1, daf-5, toe-4, egl-10, dmsr-8, mapk-15, olrn-1, unc-43,
tpa-1, klc-2, egl-19, hlh-30, marc-5, ilcr-1, sipa-1, B0198.3, inx-1, jip-1, cpna-5, jac-1, aex-3, bam-2, glc-3, nhr-1, pde-3, cab-1, mgl-3, unc-104, gfrl-1, unc-51, eat-4, ddr-1, C02B10.3,
pde-1, lev-10, hlb-1, fln-2, unc-2, plc-1, lad-2, kin-2, dop-5, ephx-1, dep-1, lin-59, dip-2, ZK287.1, ptp-3, syg-2, F32B5.7, unc-53, rgs-6, grk-1, nca-2, ZK265.7, tub-2, prhg-1, ncx-4,
rpm-1, mfsd-6, rig-3, Y43F8C.3, K05F1.6, unc-16, shn-1, unc-80, qui-1, F54E4.3, egl-8, H11E01.3, F54C8.6, zag-1, unc-18, F25F8.1, gpa-7, syd-1, mpz-1, twk-2, cmk-1, rpy-1, nlr-1, sup-37, grk-2,
unc-79, trk-1, seb-3, jph-1, syg-1, madd-2, rig-1, sma-9, Y54G2A.26, unc-13, ptl-1, zoo-1, ccb-1, daf-19, H10E21.5, tba-5, dgk-5, cest-19, nrsn-1, trp-2, unc-41, lin-17, ida-1, egl-30, unc-73

Set: GTP metabolic process (GO:0046039)
